Organism: Homo sapiens
Source: Enrichr library DisGeNET
Set type: genes associated with a disease
Resource: https://www.disgenet.org

Genes (84):
HLA-G, A2M, BCL2, EGR1, EEF1A1, QSOX1, BAX, CTAG1B, ADRA1A, PBOV1, AMACR, FGFR4, WDR77, KLK3, SH2B1, FLI1, GTF2H2, MT2A, CYP17A1, TYMS, USF2, FGF2, ESR1, IGF1, SIM2,
MXI1, VEGFA, FOLH1, CLU, CHIT1, SRD5A1, FOLH1B, UMPS, LEPR, FGF7, MMP2, IGF2, RARG, F2R, EDN1, FOXP3, PRL, IFI44, MT1A, CYP19A1, FGFR2, TMPRSS2, FABP5, ERBB2, MMP9,
VCAN, CDKN1B, NFIB, ATF3, CCL2, EGF, AKAP12, LGALS8, HMGB1, AGER, DPYD, ANO1, ALOX15B, SRD5A2, CDC37, GRP, IGFBP3, RARB, TGFB1, EGFR, CLDN4, KLK11, PSMC6, MT3, AR,
FGF17, VDR, MAGEA4, MAGEA1, MTDH, TP53, MAGEA3, FGF8, HIF1A

Gene set: Prostatic Hyperplasia
